GO term: extracellular matrix organization
Species: Xenopus tropicalis
Database: Gene Ontology annotations
Description: A process that is carried out at the cellular level which results in the assembly, arrangement of constituent parts, or disassembly of an extracellular matrix.
Identifier: GO:0030198
Synonyms: extracellular matrix organisation
Parent terms: is a extracellular structure organization; is a external encapsulating structure organization
Child terms with annotated genes: collagen fibril organization (22); glomerular basement membrane development (2); basement membrane organization (8); extracellular matrix assembly (16)
Aspect: biological process
Evidence codes: IBA biological aspect of ancestor; IEA electronic annotation; ISS sequence or structural similarity

Genes annotated directly (1):
- ndnf (neuron-derived neurotrophic factor): acts upstream of or within, ISS | involved in, IBA

Genes annotated directly: acts upstream of or within, IEA | involved in, IBA (23):
adamts1 adamts10 adamts12 adamts13 adamts14 adamts15 adamts16 adamts17 adamts18 adamts19 adamts2 adamts20 adamts3 adamts4 adamts5 adamts6 adamts7 adamts8 adamts9 adamtsl2 fbln1 LOC100497845 mmp11

Genes annotated directly: acts upstream of or within, IEA (5):
adamtsl1 adamtsl5b papln adamtsl5 adamtsl3

Genes annotated directly: involved in, IBA (67):
- adamtsl4 (ADAMTS like 4)
- ccdc80 (coiled-coil domain containing 80)
- col14a1 (collagen, type XIV, alpha 1)
- col15a1 (collagen, type XV, alpha 1)
- col16a1 (collagen, type XVI, alpha 1)
- col17a1 (collagen, type XVII, alpha 1)
- col22a1 (collagen, type XXII, alpha 1)
- col24a1 (collagen, type XXIV, alpha 1)
- col26a1 (collagen type XXVI alpha 1 chain)
- col27a1 (collagen, type XXVII, alpha 1)
- col28a1 (collagen, type XXVIII, alpha 1)
- col4a1 (collagen, type IV, alpha 1)
- col4a2 (collagen, type IV, alpha 2)
- col4a5 (collagen, type IV, alpha 5)
- col4a6 (collagen, type IV, alpha 6)
- col6a2 (collagen, type VI, alpha 2)
- col7a1 (collagen type VII alpha 1 chain)
- col9a1 (collagen, type IX, alpha 1)
- col9a2 (collagen, type IX, alpha 2)
- col9a3 (collagen, type IX, alpha 3)
- colec12 (collectin subfamily member 12)
- ecm2 (extracellular matrix protein 2, female organ and adipocyte specific, gene 1)
- ecm2.2 (extracellular matrix protein 2, female organ and adipocyte specific, gene 2)
- emid1 (EMI domain containing 1)
- gfod2 (Gfo/Idh/MocA-like oxidoreductase domain containing 2)
- hpse2 (heparanase 2 (inactive))
- LOC100488932 (collagen alpha-1(XXII) chain)
- LOC100489735 (matrix metalloproteinase-18)
- LOC100489842 (matrix metalloproteinase-23)
- LOC100490088 (collagen alpha-1(XXVIII) chain)
- LOC100491214 (matrix metalloproteinase-18)
- LOC100491547 (matrix metalloproteinase-18)
- LOC100493912 (matrix metalloproteinase-21)
- LOC100497103 (collagen alpha-1(IX) chain)
- LOC101731804 (collagenase 3-like)
- LOC116408605 (interstitial collagenase-like)
- LOC116408899 (collagenase 3-like)
- mia (MIA SH3 domain containing)
- mmp1 (matrix metallopeptidase 1)
- mmp13 (matrix metallopeptidase 13)
- mmp13l (matrix metallopeptidase 13 (collagenase 3) like)
- mmp14 (matrix metallopeptidase 14)
- mmp15 (matrix metallopeptidase 15)
- mmp16 (matrix metallopeptidase 16)
- mmp17 (matrix metallopeptidase 17)
- mmp19 (matrix metallopeptidase 19)
- mmp19l (matrix metallopeptidase 19 like)
- mmp2 (matrix metallopeptidase 2)
- mmp20 (matrix metallopeptidase 20)
- mmp21 (matrix metallopeptidase 21)
- mmp21l (matrix metalloproteinase 21 like)
- mmp23b (matrix metallopeptidase 23B)
- mmp24 (matrix metallopeptidase 24)
- mmp25 (matrix metallopeptidase 25)
- mmp28 (matrix metallopeptidase 28)
- mmp3 (matrix metallopeptidase 3)
- mmp7 (matrix metallopeptidase 7)
- mmp9 (matrix metallopeptidase 9 gene 1)
- otol1 (otolin 1)
- postn (periostin, osteoblast specific factor)
- reck (reversion-inducing-cysteine-rich protein with kazal motifs)
- sftpa1 (surfactant protein A1)
- smoc1 (SPARC related modular calcium binding 1)
- spint1 (serine peptidase inhibitor, Kunitz type 1)
- tgfbi (transforming growth factor beta induced)
- thsd4 (thrombospondin type 1 domain containing 4)
- vit (vitrin)

Further genes annotated to more specific terms (41):
col11a1, col11a2, col18a1, col1a1, col1a2, col3a1, col5a1, col5a2, col5a3, crtap, dpt, efemp2, fbln5, has-rs, has1, has2, lamb1, lamb3, lamb4, LOC100488177, LOC100488486, LOC100492280, LOC100494394, LOC100495290, lox,
loxl1, loxl2, loxl3, loxl4, mfap4.2, ntn4, p3h4, p4ha1, phldb1, plod1, plod2, plod3, pxdn, serpinh1, XB5969698, zbtb40
